# TBPL1 (TATA-box binding protein like 1)

Organism: Homo sapiens
Source: ChEA3 tissue library, brain
Content: genes co-expressed with the factor in samples of this tissue

Co-expressed genes (300):
CSNK1A1, SRP9, TMEM33, BZW1, THUMPD1, ZNF286A, LIX1, EIF4E, SINHCAF, PAFAH1B2, STMN1, BAG4, TBL1XR1, PTBP2, DPYSL2, STRN3, RP11-217O12.1, PAN3, TMEM209, TGFBR1, TRA2A, MMADHC, ARF6, SKIDA1, CHP1,
RO60, AEBP2, MAPK1IP1L, MLLT11, DCUN1D4, PPP1CB, MTF2, CASP3, NDUFV2, CXADR, ARID2, PTEN, MRPL42, ANKRD10, LSM12, TRIM59, C18orf54, DLD, SBNO1, TMSB15A, DCP2, VDAC3, CAPZA2, MAP1B, H3-3B,
PARD6B, PSMA6, COPS8, PCMTD1, RAB11A, RP11-454H13.1, PFDN4, SLX4IP, CKS2, NR6A1, TOR1AIP2, TLK1, TMEM41B, SKIL, HAUS1P3, MORF4L1, PPP1R17, TOB1, SSBP2, BTF3L4, POLR2K, PSMB1, NUDT19, TRAPPC2, LDHB,
VRK1, ENO3, NUP43, PPP2R5E, TMSB15B, SAR1A, CASP2, ELAVL4, MOSPD1, PIAS1, SUGT1, PSMA4, TSPAN6, CDC123, FAM76A, SRSF6, LCLAT1, YWHAZ, G2E3, CALM2, ZC2HC1A, FAM234B, FAM117B, IRF2BP2, SET,
DCUN1D1, SNRPFP1, ZFHX4, OCLN, LRRC49, SEC22B, MTPAP, LCOR, AASDHPPT, WTAP, SRSF3, PSMD12, EIF2S3, RAP2C, VPS35, PSMA2, ALG9, ETNK1, AKR1D1, UBE2B, MORF4L2, HSPE1-MOB4, ZNF518B, UBE2V2, ANP32E,
G3BP1, BARD1, CAPZA1, PSPHP1, KLHL28, UBE2G1, SARNP, C6orf62, ORC3, RP11-572P18.1, CCNG1, CHRNA1, PRDX3, GDI2, DNAJA1, ZNF22, SLC5A5, FSCN1P1, EFNA5, RARS2, WNK3, ISL1, PPP6R3, EYA3, USP9YP14,
SIKE1, NHLH2, SRPRB, TAF9, CEP15, PSMB6, TAF9B, PSMA3, ZNF124, TSPYL1, TMTC3, TMEM263, GPATCH2, SUMO1, EIF3E, CBR4, NDUFV2P1, CDC42, RBX1, GNAI3, BET1, PHIP, ELAVL2, FUNDC1, RBBP4P1,
KIR3DX1, HPSE, MAD2L1, LINC02898, PDCD4, IKZF3, SEPHS2P1, BCL10, TTLL8, KATNBL1, FDFT1, VTA1, AKR1B15, LIN7C, KCNE1, CNOT9, BCAT1, ESD, SNRPE, BNIP3L, WEE1, NME7, USP3, ENAH, SHISA2,
PSMB5, CCNC, DYNAP, NHLH1, PDS5B, LYPLA1, DAAM1, ZFP42, ZNF253, GNAI2P2, RBM7, PSMA1, TECRL, DGUOK, RP11-286N22.8, STON2, NANOG, IFTAP, PSMD11, MIER1, PDIK1L, NEUROD4, PAPOLA, TMEM67, VMA21,
MOCOS, SLC22A25, ARF4, ITGB3BP, C1orf56, RP11-460G11.2, DNAJA2, ZNF286B, AP1S3, LEPROTL1, MRPL44, SDCBP, MRPL50, PRDX1, CDH12, DHX36, H2AZ1, GSTA4, NUTF2, KIF20B, TMEM105, SRP14, ZMYM5, PRND, COPS3,
OCIAD2, ATP6V0D2, GPR82, PDHB, ZNF451, GPBP1, UTP11, UBE2W, EIF4EP2, C9orf72, RP11-368J21.3, RAB18, ZNF93, ACTR10, JKAMP, UBA3, GSTP1, TMEM40, MEIOC, EYS, IAH1, SALL4, ATP5PO, TMED4, RAB3D,
CASP16P, BRAFP1, SLC35G3, AP3M1, SGO2, ILF2, THOC2, DYNLT1, ADNP, ZNF254, ANAPC15, G6PC1, SERINC5, POGLUT1, TTC22, SYT14, CBX5, ECT2, HCAR1, SDR42E1, NARS2, MOB1A, COPS4, UBE2T, CSRP2
